Organism: Canis lupus familiaris
Source: Gene Ontology annotations
Aspect: biological process
Evidence codes: IBA biological aspect of ancestor; IEA electronic annotation

Genes annotated directly (3):
- TET2 (tet methylcytosine dioxygenase 2): involved in, IBA; IEA
- CSF2 (colony stimulating factor 2): involved in, IBA; IEA
- CEBPE (CCAAT enhancer binding protein epsilon): involved in, IBA; IEA

Genes annotated directly: involved in, IEA (5):
- KAT6A (lysine acetyltransferase 6A)
- KAT8 (lysine acetyltransferase 8)
- NBEAL2 (neurobeachin like 2)
- NCOA6 (nuclear receptor coactivator 6)
- ZFPM1 (zinc finger protein, FOG family member 1)

Further genes annotated to more specific terms (108):
- A0A8I3P9J1
- ABCB10 (ATP binding cassette subfamily B member 10)
- AHSP (alpha hemoglobin stabilizing protein)
- ALAS1 (5'-aminolevulinate synthase 1)
- ALAS2 (5'-aminolevulinate synthase 2)
- ARID3C (AT-rich interaction domain 3C)
- ATP6AP1 (ATPase H+ transporting accessory protein 1)
- BATF (basic leucine zipper ATF-like transcription factor)
- BATF3 (basic leucine zipper ATF-like transcription factor 3)
- BLVRB (biliverdin reductase B)
- BMP4 (bone morphogenetic protein 4)
- CAMK4 (calcium/calmodulin dependent protein kinase IV)
- CASP3 (caspase 3)
- CCN4 (cellular communication network factor 4)
- CCR7 (C-C motif chemokine receptor 7)
- CD4 (CD4 molecule)
- CDIN1 (CDAN1 interacting nuclease 1)
- CDK5RAP3 (CDK5 regulatory subunit associated protein 3)
- CDKN2B (cyclin dependent kinase inhibitor 2B)
- CEBPG (CCAAT enhancer binding protein gamma)
- CLEC1B (C-type lectin domain family 1 member B)
- CLPB (ClpB family mitochondrial disaggregase)
- CSF1 (colony stimulating factor 1)
- CSF1R (colony stimulating factor 1 receptor)
- CSF3 (colony stimulating factor 3)
- DCSTAMP (dendrocyte expressed seven transmembrane protein)
- DHRS2 (dehydrogenase/reductase 2)
- DMTN (dematin actin binding protein)
- EFNA2 (ephrin A2)
- EPAS1 (endothelial PAS domain protein 1)
- EPHA2 (EPH receptor A2)
- EPO (erythropoietin)
- F2RL1 (F2R like trypsin receptor 1)
- FARP2 (FERM, ARH/RhoGEF and pleckstrin domain protein 2)
- FLVCR1 (FLVCR choline and heme transporter 1)
- G6PD (glucose-6-phosphate dehydrogenase)
- GATA1 (GATA binding protein 1)
- GATA2 (GATA binding protein 2)
- GATA3 (GATA binding protein 3)
- GLO1 (glyoxalase I)
- GP9 (glycoprotein IX platelet)
- GPR183 (G protein-coupled receptor 183)
- HBA
- HBB
- HBM (hemoglobin subunit mu)
- HCLS1 (hematopoietic cell-specific Lyn substrate 1)
- HSPA9 (heat shock protein family A (Hsp70) member 9)
- IFNG (interferon gamma)
- IL15 (interleukin 15)
- IL31RA (interleukin 31 receptor A)
- IL33 (interleukin 33)
- ITGA9 (integrin subunit alpha 9)
- ITGB1 (integrin subunit beta 1)
- JAGN1 (jagunal homolog 1)
- JAK2 (Janus kinase 2)
- KCNQ1 (potassium voltage-gated channel subfamily Q member 1)
- KDM1A (lysine demethylase 1A)
- KIT (KIT proto-oncogene, receptor tyrosine kinase)
- KLF1 (KLF transcription factor 1)
- KMT2E (lysine methyltransferase 2E (inactive))
- LBR (lamin B receptor)
- LEF1 (lymphoid enhancer binding factor 1)
- LOC100855634 (hemoglobin subunit zeta-like)
- LOC485255 (hemoglobin subunit epsilon-2)
- LOC609402 (hemoglobin subunit beta-like)
- MED1 (mediator complex subunit 1)
- MFHAS1 (multifunctional ROCO family signaling regulator 1)
- MIMS2 (mitochondrial inner membrane scaffold 2)
- MPIG6B (megakaryocyte and platelet inhibitory receptor G6b)
- MPL (MPL proto-oncogene, thrombopoietin receptor)
- MYH9 (myosin heavy chain 9)
- NEMP1 (nuclear envelope integral membrane protein 1)
- NR3C1 (nuclear receptor subfamily 3 group C member 1)
- NRROS (negative regulator of reactive oxygen species)
- OCSTAMP (osteoclast stimulatory transmembrane protein)
- OSCAR (osteoclast associated Ig-like receptor)
- OSTM1 (osteoclastogenesis associated transmembrane protein 1)
- P2RX5 (purinergic receptor P2X 5)
- PIP4K2A (phosphatidylinositol-5-phosphate 4-kinase type 2 alpha)
- PIR (pirin)
- PTPRJ (protein tyrosine phosphatase receptor type J)
- QKI (QKI, KH domain containing RNA binding)
- RACGAP1 (Rac GTPase activating protein 1)
- RCOR1 (REST corepressor 1)
- RUNX1 (RUNX family transcription factor 1)
- SBNO2 (strawberry notch homolog 2)
- SH2B3 (SH2B adaptor protein 3)
- SH3PXD2A (SH3 and PX domains 2A)
- SLC1A5 (solute carrier family 1 member 5)
- SLC25A38 (solute carrier family 25 member 38)
- SLC25A40 (solute carrier family 25 member 40)
- SMIM1 (small integral membrane protein 1)
- SPI1 (Spi-1 proto-oncogene)
- SRP54 (signal recognition particle 54)
- STAT5A (signal transducer and activator of transcription 5A)
- TCTA (T cell leukemia translocation altered)
- THPO (thrombopoietin)
- TNFRSF11A (TNF receptor superfamily member 11a)
- TSPO2 (translocator protein 2)
- TUBB1 (tubulin beta 1 class VI)
- TYROBP (transmembrane immune signaling adaptor TYROBP)
- UBA5 (ubiquitin like modifier activating enzyme 5)
- UCP2 (uncoupling protein 2)
- VEGFA (vascular endothelial growth factor A)
- VPS33B (VPS33B late endosome and lysosome associated)
- VPS54 (VPS54 subunit of GARP complex)
- WDR1 (WD repeat domain 1)
- ZBTB7A (zinc finger and BTB domain containing 7A)

GO term: myeloid cell differentiation
The process in which a relatively unspecialized myeloid precursor cell acquires the specialized features of any cell of the myeloid leukocyte, megakaryocyte, thrombocyte, or erythrocyte lineages.
Identifier: GO:0030099
Parent terms: is a cell differentiation; part of hemopoiesis
Child terms with annotated genes: myeloid leukocyte differentiation (58); erythrocyte differentiation (44); megakaryocyte differentiation (13); platelet formation (10); myeloid cell development (29)
